# Il17a (interleukin 17A)

Organism: Mus musculus
Source: TFLink, small- and large-scale evidence

Targets (2):
Il1b, Tnf
